Organism: Danio rerio
Source: FishEnrichr library GO Biological Process GeneRIF Predicted zscore
Set type: genes predicted for the term from their co-expression with genes already linked to it

Genes (89):
sp5l gpc4 smarca4a yap1 serpinh1b slc16a1b etv4 cyp26a1 jam3b ybx1 gli2a elavl1a wls arf1 inppl1a lama1 ewsr1a adgra2 gsc gspt1l vangl2 carm1 ackr3b prickle1b cemip2
pes1 ephb4a fgf3 meis3 igf2bp1 selenon pcna cad ajuba cdon pard6gb tbxta alcamb fbl ephb4b fbn3 amotl2a her1 dld ism1 smo ctnna1 itga8 akap12b panx1a
prpf8 pcdh18b dlx3b plod1a col18a1a rad21a krt8 col2a1b net1 cdh2 id1 frem1b crabp2b dusp6 boc cers2b akt2 cdx4 gli1 vclb fzd7a efnb2b gli2b foxc1b hmcn2
lamb1a sfrp1a notch3 foxc1a fzd2 gata6 fgfr2 fgfr1a sae1 fermt2 nog1 snai1a wnt5b dvl2

Set: non-canonical Wnt signaling pathway (GO:0035567)
